GATAD2B (Homo sapiens): relations recorded in curated interaction databases

GATAD2B interacts with ACTB (BioGRID) [PMID 35831314]; ACTC1 (BioGRID) [PMID 30890647]; ACTG1 (BioGRID) [PMID 35271311]; ACTL6A (BioGRID) [PMID 35831314]; AIM2 (IntAct/BioGRID) [PMID 25665578]; APPL1 (IntAct) [PMID 15016378]; AR (BioGRID) [PMID 35785414]; ARID1A (BioGRID) [PMID 35831314]; ARID4B (BioGRID) [PMID 24981860]; ASF1A (BioGRID) [PMID 34079125]; ASXL1 (BioGRID) [PMID 32683582]; ATRX (BioGRID) [PMID 34780483]; BCL11A (DIP/BioGRID) [PMID 24981860, 26816381]; BCL11B (BioGRID) [PMID 33961781]; BPTF (BioGRID) [PMID 24981860]; BRCA1 (BioGRID) [PMID 25184681]; BRD2 (BioGRID) [PMID 30554943, 31753913]; BRD3 (BioGRID) [PMID 30554943]; BRD4 (BioGRID) [PMID 30554943, 31239290, 32416067, 35987950]; BRMS1L (BioGRID) [PMID 24981860]; C17orf49 (BioGRID) [PMID 24981860]; C9orf78 (BioGRID) [PMID 35241646]; CALCOCO2 (IntAct/BioGRID) [PMID 25416956]; CCNF (BioGRID) [PMID 33729478]; CDC16 (IntAct/BioGRID) [PMID 28514442].
GATAD2B interacts with CDK2AP1 (IntAct/BioGRID) [PMID 24981860, 25123934, 26186194, 26496610, 28514442, 33961781]; CDK2AP2 (BioGRID) [PMID 33283408]; CDKN2D (IntAct/BioGRID) [PMID 32296183]; CENPA (BioGRID) [PMID 34079125]; CEP70 (IntAct/BioGRID) [PMID 25416956]; CHAF1A (BioGRID) [PMID 24981860]; CHAF1B (BioGRID) [PMID 24981860]; CHD3 (IntAct/DIP/BioGRID) [PMID 24981860, 25150861, 26186194, 26344197, 28514442, 28977666 and 1 more]; CHD4 (IntAct/DIP/BioGRID) [PMID 21555454, 24981860, 25150861, 26186194, 28514442, 28977666 and 4 more]; CHD5 (IntAct/BioGRID) [PMID 24981860, 25247294, 26186194, 28514442, 33961781]; CIC (BioGRID) [PMID 29844126]; CIT (BioGRID) [PMID 31586073]; CPNE5 (IntAct/BioGRID) [PMID 28514442, 33961781]; CROT (IntAct/BioGRID) [PMID 28514442]; CSNK2A1 (IntAct/BioGRID) [PMID 32707033, 35271311, 36736316]; CSNK2A2 (IntAct/BioGRID) [PMID 32707033, 35271311, 36736316]; CSNK2A3 (BioGRID) [PMID 36736316]; CSNK2B (BioGRID) [PMID 35271311]; CTBP2 (BioGRID) [PMID 35271311]; DISC1 (IntAct/BioGRID) [PMID 29961565, 31413325]; DPF2 (BioGRID) [PMID 35831314]; DPY30 (BioGRID) [PMID 24981860]; EED (BioGRID) [PMID 24457600, 24981860]; EIF3D (BioGRID) [PMID 33961781]; EMC9 (BioGRID) [PMID 35271311].
GATAD2B interacts with ERCC6 (BioGRID) [PMID 26030138, 31722399]; ESR1 (IntAct/BioGRID) [PMID 31527615]; ESR2 (BioGRID) [PMID 29509190]; EZH2 (BioGRID) [PMID 24981860, 27634302]; FAM219A (IntAct/BioGRID) [PMID 28514442, 33961781]; FANCD2 (BioGRID) [PMID 31180492]; FBXO44 (BioGRID) [PMID 33357448]; FHL2 (IntAct/BioGRID) [PMID 32296183]; FOXC1 (IntAct/BioGRID) [PMID 25609649, 34551306]; FOXG1 (IntAct/BioGRID) [PMID 25609649]; FOXJ2 (IntAct/BioGRID) [PMID 25609649]; FOXP1 (BioGRID) [PMID 20185820]; FOXP2 (BioGRID) [PMID 20185820]; FOXQ1 (IntAct/BioGRID) [PMID 25609649]; FOXS1 (IntAct/BioGRID) [PMID 25609649]; GATAD1 (BioGRID) [PMID 24981860]; GATAD2A (DIP/BioGRID) [PMID 24981860, 25150861, 26344197]; GOLGA2 (IntAct/BioGRID) [PMID 25416956]; GPSM3 (IntAct/BioGRID) [PMID 32296183]; H2AC20 (BioGRID) [PMID 16415179]; H2AX (BioGRID) [PMID 28242625]; H2AZ1 (BioGRID) [PMID 28242625, 35271311]; H2BC10 (BioGRID) [PMID 34079125]; H2BC21 (BioGRID) [PMID 16415179, 35271311]; H2BC4 (BioGRID) [PMID 34079125].
GATAD2B interacts with H2BC6 (BioGRID) [PMID 34079125]; H2BC7 (BioGRID) [PMID 34079125]; H2BC8 (BioGRID) [PMID 34079125]; H3-3A (BioGRID) [PMID 36089195]; H3-3B (BioGRID) [PMID 36089195]; H3C1 (IntAct/BioGRID) [PMID 16415179, 26527279, 29568061, 33961781, 36089195]; H3C10 (IntAct/BioGRID) [PMID 16415179, 26527279, 29568061, 33961781, 36089195]; H3C11 (IntAct/BioGRID) [PMID 16415179, 26527279, 29568061, 33961781, 36089195]; H3C12 (IntAct/BioGRID) [PMID 16415179, 26527279, 29568061, 33961781, 36089195]; H3C2 (IntAct/BioGRID) [PMID 16415179, 26527279, 29568061, 33961781, 36089195]; H3C3 (IntAct/BioGRID) [PMID 16415179, 26527279, 29568061, 33961781, 36089195]; H3C4 (IntAct/BioGRID) [PMID 16415179, 26527279, 29568061, 33961781, 36089195]; H3C6 (IntAct/BioGRID) [PMID 16415179, 26527279, 29568061, 33961781, 36089195]; H3C7 (IntAct/BioGRID) [PMID 16415179, 26527279, 29568061, 33961781, 36089195]; H3C8 (IntAct/BioGRID) [PMID 16415179, 26527279, 29568061, 33961781, 36089195]; H4C1 (BioGRID) [PMID 16415179, 30804502]; H4C11 (BioGRID) [PMID 16415179, 30804502]; H4C12 (BioGRID) [PMID 16415179, 30804502]; H4C13 (BioGRID) [PMID 16415179, 30804502]; H4C14 (BioGRID) [PMID 16415179, 30804502]; H4C15 (BioGRID) [PMID 16415179, 30804502]; H4C16 (BioGRID) [PMID 16415179, 30804502]; H4C2 (BioGRID) [PMID 16415179, 30804502]; H4C3 (BioGRID) [PMID 16415179, 30804502]; H4C4 (BioGRID) [PMID 16415179, 30804502].
GATAD2B interacts with H4C5 (BioGRID) [PMID 16415179, 30804502]; H4C6 (BioGRID) [PMID 16415179, 30804502]; H4C8 (BioGRID) [PMID 16415179, 30804502]; H4C9 (BioGRID) [PMID 16415179, 30804502]; HAT1 (BioGRID) [PMID 24981860]; HDAC1 (IntAct/DIP/BioGRID) [PMID 11756549, 16738318, 21258344, 23752268, 24981860, 25150861 and 8 more]; HDAC2 (IntAct/DIP/BioGRID) [PMID 11756549, 21258344, 23752268, 24981860, 25150861, 26186194 and 7 more]; HEXIM1 (BioGRID) [PMID 29845934]; HJURP (BioGRID) [PMID 24981860]; HMG20A (IntAct/BioGRID) [PMID 26496610]; HMGXB4 (BioGRID) [PMID 24981860]; HNRNPC (BioGRID) [PMID 35831314]; HNRNPH1 (BioGRID) [PMID 26760575]; HSPA2 (BioGRID) [PMID 33961781]; IKZF1 (IntAct/BioGRID) [PMID 28514442]; IKZF3 (IntAct/BioGRID) [PMID 28514442]; KAT2B (IntAct/HPRD) [PMID 16415179]; KLF3 (IntAct/BioGRID) [PMID 35140242]; KPNA1 (IntAct/BioGRID) [PMID 26496610, 33961781]; KPNA4 (BioGRID) [PMID 35271311]; KPNA5 (BioGRID) [PMID 26186194]; L3MBTL2 (IntAct/BioGRID) [PMID 28514442]; LARP7 (BioGRID) [PMID 29845934]; LIN37 (BioGRID) [PMID 24981860]; LIN52 (BioGRID) [PMID 24981860].
GATAD2B interacts with LIN9 (BioGRID) [PMID 24981860]; LOX (IntAct) [PMID 25118846]; LOXL1 (IntAct) [PMID 25118846]; LOXL3 (IntAct) [PMID 25118846]; MACROH2A1 (BioGRID) [PMID 28242625]; MAGEA3 (BioGRID) [PMID 33961781]; MAGEE1 (IntAct/BioGRID) [PMID 28514442, 33961781]; MBD2 (IntAct/BioGRID/HPRD) [PMID 11756549, 12183469, 24981860, 26186194, 26344197, 28514442 and 2 more]; MBD3 (IntAct/BioGRID/HPRD) [PMID 11756549, 12183469, 16738318, 21516116, 24981860, 25123934 and 7 more]; MBD3L1 (IntAct/BioGRID) [PMID 26186194, 28514442, 33961781]; MBD3L2 (BioGRID) [PMID 33961781]; MCM2 (IntAct) [PMID 16415179]; MECOM (BioGRID) [PMID 23858473, 30462309, 33961781]; MOB3C (BioGRID) [PMID 37536630]; MTA1 (IntAct/DIP/BioGRID) [PMID 22939629, 24981860, 25150861, 26028330, 26186194, 26344197 and 2 more]; MTA2 (IntAct/DIP/BioGRID) [PMID 11756549, 22939629, 24981860, 25150861, 26186194, 26344197 and 4 more]; MTA3 (IntAct/DIP/BioGRID) [PMID 21258344, 24981860, 25150861, 26186194, 26344197, 28514442 and 1 more]; MTF2 (BioGRID) [PMID 24981860]; MTNR1A (IntAct/BioGRID) [PMID 26514267]; MYBL2 (BioGRID) [PMID 24981860]; MYC (BioGRID) [PMID 30415952]; NCAPH2 (IntAct/BioGRID) [PMID 28514442]; NDUFA2 (BioGRID) [PMID 22939629]; NDUFA7 (BioGRID) [PMID 22939629]; NFATC1 (IntAct/BioGRID) [PMID 25609649].
GATAD2B interacts with NFATC2 (BioGRID) [PMID 27637333]; NFX1 (BioGRID) [PMID 31059266]; NGB (IntAct/BioGRID) [PMID 32296183]; NME7 (IntAct/BioGRID) [PMID 32296183]; NOTCH1 (IntAct/BioGRID) [PMID 23022380]; NOXA1 (IntAct/BioGRID) [PMID 32296183]; NSD2 (BioGRID) [PMID 31248990]; NTMT1 (IntAct) [PMID 16415179]; NTRK1 (BioGRID) [PMID 25921289]; PARK7 (IntAct/BioGRID) [PMID 20127688]; PARP1 (BioGRID) [PMID 34079125]; PAX5 (BioGRID) [PMID 20185820]; PHF1 (BioGRID) [PMID 24981860]; PHF12 (BioGRID) [PMID 24981860]; PHF20L1 (IntAct/BioGRID) [PMID 26186194, 28514442]; PLEKHA4 (BioGRID) [PMID 31091453]; PML (BioGRID) [PMID 34795231]; POLR1G (BioGRID) [PMID 34079125]; PRDM16 (BioGRID) [PMID 30462309]; PRKAB2 (IntAct/BioGRID) [PMID 24722188, 25416956]; PRKAR1A (IntAct/BioGRID) [PMID 31980649]; PRKN (BioGRID) [PMID 35256949, 35509820, 35987950]; PSME3 (IntAct/BioGRID) [PMID 28514442]; PWWP2A (BioGRID) [PMID 24981860]; PYHIN1 (BioGRID) [PMID 25665578].
GATAD2B interacts with QPRT (IntAct/BioGRID) [PMID 28514442, 33961781]; RBBP4 (IntAct/DIP/BioGRID) [PMID 11756549, 16738318, 24981860, 25150861, 27705803, 28514442 and 4 more]; RBBP7 (IntAct/DIP/BioGRID) [PMID 11756549, 16738318, 24981860, 25150861, 26186194, 27705803 and 4 more]; RBPMS (BioGRID) [PMID 21516116]; RECQL4 (BioGRID) [PMID 29229926]; RICTOR (BioGRID) [PMID 35973513]; RNF113A (BioGRID) [PMID 35819319]; RNF169 (IntAct) [PMID 21252943]; RNF2 (BioGRID) [PMID 24457600]; RPGRIP1 (IntAct/BioGRID) [PMID 25416956]; RUNX1 (BioGRID) [PMID 28533407]; SALL1 (BioGRID) [PMID 33961781, 34795231]; SALL4 (BioGRID) [PMID 33961781]; SAP130 (BioGRID) [PMID 24981860]; SAP30 (BioGRID) [PMID 24981860]; SBK3 (IntAct/BioGRID) [PMID 32296183]; SHPRH (BioGRID) [PMID 24981860]; SIN3A (BioGRID) [PMID 24981860]; SIN3B (BioGRID) [PMID 24981860]; SIRT6 (BioGRID) [PMID 24169447]; SMAD2 (BIND/IntAct/BioGRID/HPRD) [PMID 15231748]; SMARCA1 (BioGRID) [PMID 24981860]; SMARCA4 (BioGRID) [PMID 35831314]; SMARCA5 (BioGRID) [PMID 24981860]; SMARCB1 (BioGRID) [PMID 35831314].
GATAD2B interacts with SMARCC1 (BioGRID) [PMID 35831314]; SMARCC2 (BioGRID) [PMID 35831314]; SMARCD2 (BioGRID) [PMID 35831314]; SMARCE1 (BioGRID) [PMID 35831314]; SNW1 (IntAct) [PMID 20467437]; SOX2 (BioGRID) [PMID 21532573]; SOX6 (IntAct/BioGRID) [PMID 35140242]; SRF (IntAct) [PMID 35016035]; STMN2 (BioGRID) [PMID 33961781]; SUDS3 (BioGRID) [PMID 24981860]; SUMO2 (BioGRID) [PMID 19394292, 32786267]; SUZ12 (BioGRID) [PMID 24457600, 24981860]; TBX5 (BioGRID) [PMID 35182466]; TCF19 (IntAct/BioGRID) [PMID 28514442]; TCF20 (IntAct/BioGRID) [PMID 26496610]; TERF2IP (BioGRID) [PMID 34079125]; TEX11 (IntAct/BioGRID) [PMID 25416956]; THRSP (BioGRID) [PMID 33961781]; TIPARP (BioGRID) [PMID 35439318]; TOP1 (BioGRID) [PMID 35271311]; TOP2A (BioGRID) [PMID 35271311]; TP53 (BioGRID) [PMID 34795231]; TRAF1 (IntAct/BioGRID) [PMID 25416956, 31515488]; TRAF3IP1 (IntAct) [PMID 31413325]; TRIM25 (BioGRID) [PMID 29117863].
GATAD2B interacts with TRIM27 (IntAct/BioGRID) [PMID 25416956]; TRIM37 (BioGRID) [PMID 32908313]; TRIM67 (BioGRID) [PMID 36215168]; TRPS1 (BioGRID) [PMID 33961781]; TXNIP (IntAct/BioGRID) [PMID 28514442, 29378950, 33961781]; UHRF2 (BioGRID) [PMID 27114453]; USHBP1 (IntAct/BioGRID) [PMID 25416956]; WDHD1 (BioGRID) [PMID 35831314]; WDR5 (IntAct/BioGRID) [PMID 26496610]; WDR77 (BioGRID) [PMID 28977470]; ZBED1 (IntAct/BioGRID) [PMID 28514442, 33961781]; ZBTB1 (BioGRID) [PMID 24657165]; ZBTB2 (BioGRID) [PMID 33301849]; ZBTB33 (BioGRID) [PMID 26186194]; ZBTB46 (IntAct/BioGRID) [PMID 26186194, 28514442, 33961781]; ZBTB7A (IntAct/DIP) [PMID 26816381]; ZBTB7C (BioGRID) [PMID 33961781]; ZGPAT (IntAct/BioGRID) [PMID 32296183]; ZMYND8 (IntAct/BioGRID) [PMID 26496610]; ZNF219 (IntAct/BioGRID) [PMID 26186194, 28514442, 33961781]; ZNF512B (BioGRID) [PMID 24981860, 33961781]; ZNF598 (BioGRID) [PMID 28685749]; ZNF784 (BioGRID) [PMID 33961781]; ZNF827 (IntAct/DIP/BioGRID) [PMID 25150861]; ZRANB1 (BioGRID) [PMID 35944360].
GATAD2B is in a complex with ACTB (CORUM) [PMID 16217013]; ACTL6A (CORUM) [PMID 16217013]; ARID1A (CORUM) [PMID 16217013]; CHD3 (IntAct) [PMID 14681455, 16428440, 21734722, 23340908, 23791785, 24920672 and 2 more]; CHD4 (IntAct/CORUM) [PMID 11297506, 11756549, 14681455, 16217013, 16428440, 21734722 and 5 more]; DPF2 (CORUM) [PMID 16217013]; GATAD2A (IntAct) [PMID 14681455, 16428440, 21734722, 23340908, 23791785, 24920672 and 2 more]; HDAC1 (IntAct/CORUM) [PMID 11297506, 11756549, 14681455, 16217013, 16428440, 21734722 and 5 more]; HDAC2 (IntAct/CORUM) [PMID 11297506, 11756549, 14681455, 16217013, 16428440, 21734722 and 5 more]; HNRNPC (CORUM) [PMID 16217013]; MBD2 (IntAct/CORUM) [PMID 11297506, 11756549, 14681455, 16217013, 16428440, 21734722 and 5 more]; MBD3 (IntAct/CORUM) [PMID 11297506, 11756549, 14681455, 16217013, 16428440, 21734722 and 4 more]; MTA1 (IntAct) [PMID 14681455, 16428440, 21734722, 23340908, 23791785, 24920672 and 2 more]; MTA2 (IntAct/CORUM) [PMID 11297506, 11756549, 14681455, 16217013, 16428440, 21734722 and 5 more]; MTA3 (IntAct) [PMID 14681455, 16428440, 21734722, 23340908, 23791785, 24920672 and 2 more]; RBBP4 (IntAct/CORUM) [PMID 11297506, 11756549, 14681455, 16217013, 16428440, 21734722 and 5 more]; RBBP7 (IntAct/CORUM) [PMID 11297506, 11756549, 14681455, 16428440, 21734722, 23340908 and 4 more]; SMARCA4 (CORUM) [PMID 16217013]; SMARCB1 (CORUM) [PMID 16217013]; SMARCC1 (CORUM) [PMID 16217013]; SMARCC2 (CORUM) [PMID 16217013]; SMARCD2 (CORUM) [PMID 16217013]; SMARCE1 (CORUM) [PMID 16217013].